Transcription factor: SALL2 (spalt like transcription factor 2)
Species: Homo sapiens
Database: ChEA3 tissue library, cervix
Content: genes co-expressed with the factor in samples of this tissue

Co-expressed genes (300):
SMO, ZNF608, PRICKLE1, ERICH2, TTC3P1, AC090774.2, MOCS1, ARHGEF25, TP53TG3, RP11-566K19.5, CYP4F22, RP11-611L7.2, HOXB2, KCNJ4, SNRPCP3, RP11-344E13.1, ZNF32, MAPK8IP1, TMEM26, ENHO, TSPAN33, RP11-146E13.5, CXXC4, HOXB4, PABPC5,
UNC119B, MFAP3L, AC027612.6, ATP6V0E2, CYP2U1, TNNI3K, LDB2, DDIT4L, PODN, STON1-GTF2A1L, SELENON, SLC1A7, RP11-248C1.3, SSPN, RP11-815J4.6, ADGRL3, TP53TG3D, RAI2, NXF4, ZFP90, GOLGA8VP, MTURN, RGS5, FAM90A26, ZNF423,
TMEM98, DAAM2, SCN3A, TTLL1, RASGRF2, PRKG1, PEG3, ERICH3, TBC1D14, DPT, VASH1, TRIL, ASXL3, ABCB4, NEFL, SYT9, TET1, ZCCHC18, NBPF3, AMD1P1, SMAD1, GASK1A, FAM228A, THSD7A, GDF7,
CCDC85A, LAMA2, FAM184A, IQSEC3, LGR5, CACNA1H, CH17-13I23.3, PGM5, CCDC181, CLVS2, PCBP3, RNASE4, ERMAP, ZCCHC12, CBR3, TPBGL, AC010091.1, PRICKLE2, SBSN, ETNK2, RP11-89K11.1, IDS, IGSF22, LARP6, XYLT1,
RP11-903H12.5, ADCY4, LMOD1, KCNJ8, AC244489.1, ZFTA, RP11-1277A3.2, ATE1OSP, FXYD6, CHL1, APBA1, CPO, ERICH6, CLSTN2, GALNT11, NPIPA8, GOLM2, BAALC, NOS2, NRG2, BBOF1, AC240274.1, CCL27, YTHDF3, GLUD2,
RP11-748H22.1, THBS4, RPL23AP49, ARSL, OR2C3, RAB6C-AS1, PTCHD3P1, CD27, MRGPRF, HSD17B6, DIRC3, CILP, MRPS6, AC092835.2, IQUB, ISL1, OR10AB1P, DES, ZNF512, AC010547.9, RIMBP2, RP11-266K4.1, NKD1, APOD, TMEM229A,
SMIM10L2A, BRWD1P2, ERLEC1P1, ENO4, FREM1, TPTE2P1, SPON1, ACTG2, WFIKKN2, ENPP7P10, REP15, SEMA5A, ENPP7P5, FER1L6, KALRN, DPYS, HOXA9, HSD3BP5, FIGNL2, RP11-204M4.2, RHOXF1P1, CFAP47, RP13-726E6.2, CPSF1P1, TEX26,
RP11-301M17.1, PTPRD, WEE2, RP11-119D9.4, ADH1A, TDH, RP11-553K23.2, LINC02881, RP6-24A23.6, NCK2, RP11-136C24.3, SMIM10L2B, CACNA1C, SCN9A, TRPC5OS, RP11-50E11.2, ZNF137P, UPP2, EVX1, SEC16B, TRIM26BP, UGT2B7, UBE2Q2P16, OR2A9P, CA3,
AF001550.9, ADGRF5, RPSAP41, STARD5, PGR, ST6GALNAC6, TMEM191B, PLAC9, DEFB109D, CYP4F25P, ACSM5, TEX21P, TMEM132B, FAM90A2P, SPDYE12, SEMA6A, ZNF322, RP11-478C6.2, PABPC1P4, NTF3, AC093724.2, SLC18A2, RP11-848P1.9, SCAMP1, GUCY2C,
SOX5, ADAMTS19, RP11-182J1.14, ACSM1, KIZ, FAM90A1, HSD3B1, RASA4DP, FAM86HP, RP4-631H13.6, SCN2A, RP11-611O2.3, KIF28P, GRM5, FGF14, LRRC4B, RP11-795F19.5, RP13-33H18.1, MIPEPP3, FAM90A24, AC108938.5, GS1-259H13.13, LAMP5, GPAA1P1, RP11-522B15.6,
TMEM200C, RP11-453E17.3, RP11-369J21.13, TSPEAR, H3-7, PPIEL, AC055876.1, RTL1, PGBD4P3, RP11-211N8.3, TPTE2, CDX1, SLC22A31, TBC1D26, RP11-73B2.6, SLC24A3, RP11-307N16.6, C3orf80, AC213203.1, CAPN3, SERGEF, PRAC2, GCSHP3, OR7E101P, RP11-81A22.5,
AC018804.6, RFLNA, KCNMA1, CTB-16J4.1, FOXD3, FOXN3, HSD3BP4, AC090958.5, TMEM191A, GLYATL1P2, RP11-262H14.11, RPL23AP34, ADH1C, ACTA2, RP11-119J18.1, FAM187B2P, RP11-690I21.3, HMGN2P15, RP11-475I24.9, CSPG4P11, PPP1R2P4, ZNF729, GXYLT1P4, DEFB109A, CDR1
